cytosol (part 4 of 4)
Schizosaccharomyces pombe, Gene Ontology annotations

The part of the cytoplasm that does not contain organelles but which does contain other particulate matter, such as protein complexes.

Identifier: GO:0005829
Parent terms: is a cellular anatomical structure; part of cytoplasm
Child terms with annotated genes: phosphopyruvate hydratase complex (2); chaperonin-containing T-complex (8); 6-phosphofructokinase complex (1); ribonucleoside-diphosphate reductase complex (2); 3-isopropylmalate dehydratase complex (1); cytosolic ribosome (145); TSC1-TSC2 complex (3); ER membrane insertion complex (3); Las1 complex (4); sulfurtransferase complex (9)
Aspect: cellular component
Evidence codes: EXP inferred from experiment; HDA high-throughput direct assay; IBA biological aspect of ancestor; IC inferred by curator; IDA direct assay; IEA electronic annotation; IGI genetic interaction; IPI physical interaction; ISO sequence orthology; ISS sequence or structural similarity; NAS non-traceable author statement; TAS traceable author statement

Genes annotated directly, continued:
- gcn20: is active in, HDA PMID:16823372
- SPOM_SPBC11C11.01: is active in, HDA PMID:16823372
- plb1: is active in, HDA PMID:16823372; IBA
- shq1: is active in, HDA PMID:16823372
- rfc2: is active in, HDA PMID:16823372
- rpl102 (60S ribosomal protein uL1): is active in, HDA PMID:16823372
- nnt1: is active in, HDA PMID:16823372
- ctf1: is active in, HDA PMID:16823372
- SPOM_SPBC1A4.04: is active in, HDA PMID:16823372
- plr1: is active in, HDA PMID:16823372
- psf1: is active in, HDA PMID:16823372
- rgs1: is active in, HDA PMID:16823372
- hul5: is active in, HDA PMID:16823372
- mes1: is active in, HDA PMID:16823372
- fin1: is active in, HDA PMID:16823372
- atg13: is active in, HDA PMID:16823372; IBA
- ntu1 (regulatory protein ntu1): is active in, HDA PMID:16823372
- snf30: is active in, HDA PMID:16823372
- ctf18: is active in, HDA PMID:16823372
- tif6: is active in, HDA PMID:16823372; IBA
- sec3: is active in, HDA PMID:16823372
- SPOM_SPBP4H10.14C: is active in, HDA PMID:16823372
- SPOM_SPBC577.03C (GCN5-related N-acetyltransferase): is active in, HDA PMID:16823372
- psd3: is active in, HDA PMID:16823372
- rpb2: is active in, HDA PMID:16823372
- vps3: is active in, HDA PMID:16823372
- egt1: is active in, HDA PMID:16823372
- gln1: is active in, HDA PMID:16823372
- rrp41: is active in, HDA PMID:16823372
- hnt1: is active in, HDA PMID:16823372
- moe1: is active in, IDA PMID:11121040; HDA PMID:16823372
- tup11: is active in, HDA PMID:16823372
- rib2: is active in, HDA PMID:16823372 | located in, IEA
- mid2: is active in, HDA PMID:16823372
- cxr1: is active in, HDA PMID:16823372; IBA
- caf16: is active in, HDA PMID:16823372
- ure4: is active in, HDA PMID:16823372
- thc1: is active in, HDA PMID:16823372
- rpb6: is active in, HDA PMID:16823372
- eaf6: is active in, HDA PMID:16823372
- ape4: is active in, HDA PMID:16823372
- SPOM_SPAC144.17C: is active in, HDA PMID:16823372; IBA
- ypt5: is active in, HDA PMID:16823372
- rpl1902: is active in, HDA PMID:16823372
- pfd4: is active in, HDA PMID:16823372
- rib3: is active in, HDA PMID:16823372; IBA | located in, IEA
- rfc3 (DNA replication factor C complex subunit Rfc3): is active in, HDA PMID:16823372
- rps2601: is active in, HDA PMID:16823372
- pwp1: is active in, HDA PMID:16823372
- ski7: is active in, HDA PMID:16823372
- SPOM_SPAC9E9.15 (protein CIA30): is active in, HDA PMID:16823372
- nap1: is active in, HDA PMID:16823372
- uba42: is active in, HDA PMID:16823372 | located in, IEA
- pud1: is active in, HDA PMID:16823372
- rpc31: is active in, HDA PMID:16823372
- pdc2: is active in, HDA PMID:16823372
- apl6: is active in, HDA PMID:16823372
- vas2: is active in, HDA PMID:16823372
- dbp5: is active in, HDA PMID:16823372
- pdc102: is active in, HDA PMID:16823372; IBA
- SPOM_SPAC29E6.09: is active in, HDA PMID:16823372
- frs1: is active in, HDA PMID:16823372
- SPOM_SPCC1739.08C: is active in, HDA PMID:16823372
- nnr2: is active in, HDA PMID:16823372
- dtd1 (D-Tyr-tRNA deacylase): is active in, HDA PMID:16823372
- gle1: is active in, HDA PMID:16823372
- swd3: is active in, HDA PMID:16823372
- SPOM_SPAC1687.21: is active in, HDA PMID:16823372
- jnm1: is active in, HDA PMID:16823372
- ago1: is active in, HDA PMID:16823372
- SPOM_SPAC11D3.04C: is active in, HDA PMID:16823372
- mrs1: is active in, HDA PMID:16823372
- SPOM_SPAC977.14C: is active in, HDA PMID:16823372 | located in, IEA
- rga7: is active in, HDA PMID:16823372
- vps71: is active in, HDA PMID:16823372
- trs130: is active in, HDA PMID:16823372
- dsk2: is active in, HDA PMID:16823372; IBA
- pvg2 (Golgi 4,6-pyruvylated galactose (PvGal) residue biosynthesis protein Pvg2): is active in, HDA PMID:16823372
- rpt5: is active in, HDA PMID:16823372
- arc2: is active in, HDA PMID:16823372
- bun62: is active in, HDA PMID:16823372
- naa50: is active in, HDA PMID:16823372
- rps102: is active in, HDA PMID:16823372; IBA
- rpb5: is active in, HDA PMID:16823372
- rps1802: is active in, HDA PMID:16823372; IBA
- swi10: is active in, HDA PMID:16823372
- cek1: is active in, HDA PMID:16823372
- pci2: is active in, HDA PMID:16823372
- cog5: is active in, HDA PMID:16823372
- SPOM_SPAP8A3.07C: is active in, HDA PMID:16823372
- nap2: is active in, HDA PMID:16823372
- acl2: is active in, HDA PMID:16823372
- tsc2: is active in, HDA PMID:16823372
- atg8: is active in, HDA PMID:16823372; IDA PMID:19778961; IDA PMID:30451685
- mug176: is active in, HDA PMID:16823372
- byr1: is active in, HDA PMID:16823372
- SPOM_SPAC4H3.08: is active in, HDA PMID:16823372
- sfc2: is active in, HDA PMID:16823372
- sbp1: is active in, IDA PMID:10397757; HDA PMID:16823372
- skp1 (SCF ubiquitin ligase complex subunit Skp1): is active in, HDA PMID:16823372
- pex5: is active in, HDA PMID:16823372; IBA | located in, IEA
- ofd2: is active in, HDA PMID:16823372
- hpm1: is active in, HDA PMID:16823372
- rpt3: is active in, HDA PMID:16823372
- SPOM_SPBCPT2R1.03: is active in, HDA PMID:16823372 | located in, IEA
- pyk1: is active in, HDA PMID:16823372; EXP PMID:37939137
- pmp20 (thioredoxin-related chaperone Pmp20): is active in, HDA PMID:16823372
- SPOM_SPAC806.02C: is active in, HDA PMID:16823372; IBA
- trp2: is active in, HDA PMID:16823372
- SPOM_SPCC162.03: is active in, HDA PMID:16823372; IBA
- SPOM_SPAC922.03: is active in, HDA PMID:16823372; IBA
- tfg1: is active in, HDA PMID:16823372
- snd1: is active in, HDA PMID:16823372; IBA | located in, IEA
- mpp10: is active in, HDA PMID:16823372
- trm732 (tRNA methylation protein): is active in, HDA PMID:16823372
- SPOM_SPAC2F3.05C: is active in, HDA PMID:16823372
- SPOM_SPCC162.02C: is active in, HDA PMID:16823372
- gpa2: is active in, HDA PMID:16823372
- wos2: is active in, HDA PMID:16823372; IBA
- tma19: is active in, HDA PMID:16823372; IBA
- elo1 (fatty acid elongase Elo1): is active in, HDA PMID:16823372
- gnr1: is active in, HDA PMID:16823372
- aps3: is active in, HDA PMID:16823372
- asn1: is active in, HDA PMID:16823372; IBA
- grs1: is active in, HDA PMID:16823372
- leu1: is active in, HDA PMID:16823372; IGI with SGD:S000000523 PMID:3063400; IBA
- atg10: is active in, HDA PMID:16823372
- taf51: is active in, HDA PMID:16823372
- mug15: is active in, HDA PMID:16823372
- scd1: is active in, HDA PMID:16823372
- git5: is active in, HDA PMID:16823372
- vps51: is active in, HDA PMID:16823372
- gor1: is active in, HDA PMID:16823372; IBA
- rad4: is active in, IDA (existence overlaps mitotic anaphase) PMID:16823372
- eki1: is active in, HDA PMID:16823372
- spn1: is active in, HDA PMID:16823372
- ost2: is active in, HDA PMID:16823372
- ski3: is active in, HDA PMID:16823372
- lap2: is active in, HDA PMID:16823372; IBA
- cab4: is active in, HDA PMID:16823372
- spc34: is active in, HDA PMID:16823372
- mks1: is active in, HDA PMID:16823372
- sst4: is active in, HDA PMID:16823372
- snx3: is active in, HDA PMID:16823372
- taf2: is active in, HDA PMID:16823372
- dad5: is active in, HDA PMID:16823372
- rpc25: is active in, HDA PMID:16823372
- oxs1: is active in, HDA PMID:16823372
- SPOM_SPAC1B1.02C: is active in, HDA PMID:16823372
- adi1 (acireductone dioxygenase family protein): is active in, HDA PMID:16823372
- ufd1: is active in, HDA PMID:16823372
- mug2: is active in, HDA PMID:16823372
- cdc16: is active in, HDA PMID:16823372
- mnl1: is active in, HDA PMID:16823372
- gcn1: is active in, HDA PMID:16823372; IBA
- SPOM_SPAC6G9.01C: is active in, HDA PMID:16823372
- SPOM_SPAC3H8.08C: is active in, HDA PMID:16823372
- mbx2: is active in, HDA PMID:16823372
- pmk1: is active in, HDA PMID:16823372
- mug166: is active in, HDA PMID:16823372
- toc1: is active in, HDA PMID:16823372
- rsc4: is active in, HDA PMID:16823372
- nta1: is active in, HDA PMID:16823372
- fol1: is active in, HDA PMID:16823372
- cyp1: is active in, HDA PMID:16823372
- rpt4 (proteasome regulatory subunit Rpt4): is active in, HDA PMID:16823372
- met16: is active in, HDA PMID:16823372
- SPOM_SPAC1805.14: is active in, HDA PMID:16823372
- tyw3: is active in, HDA PMID:16823372
- cdc22: is active in, HDA PMID:16823372
- rpl2801: is active in, HDA PMID:16823372
- SPOM_SPAPB1A10.08: is active in, HDA PMID:16823372
- ubx4 (UBX domain protein Ubx4): is active in, HDA PMID:16823372
- trm13: is active in, HDA PMID:16823372
- mod21: is active in, HDA PMID:16823372
- ckn1: is active in, HDA PMID:16823372
- SPOM_SPBC24C6.09C: is active in, HDA PMID:16823372
- sea4: is active in, HDA PMID:16823372
- cia2: is active in, HDA PMID:16823372
- smb1: is active in, HDA PMID:16823372
- vts1: is active in, HDA PMID:16823372 | located in, IEA
- stp1 (protein tyrosine phosphatase Stp1): is active in, HDA PMID:16823372
- rho5: is active in, HDA PMID:16823372; IBA
- gef1: is active in, HDA PMID:16823372
- btf3: is active in, HDA PMID:16823372; IBA
- ntr2: is active in, HDA PMID:16823372
- SPOM_SPBC21C3.12C (thioredoxin domain-containing protein): is active in, HDA PMID:16823372; IBA
- hus5: is active in, HDA PMID:16823372
- SPOM_SPBC428.15: is active in, HDA PMID:16823372
- crb3: is active in, HDA PMID:16823372
- tsr402: is active in, HDA PMID:16823372 | located in, IEA
- SPOM_SPAC56E4.03: is active in, HDA PMID:16823372
- SPOM_SPAC688.03C: is active in, HDA PMID:16823372
- kcs1: is active in, HDA PMID:16823372
- vps4: is active in, HDA PMID:16823372
- gpl1: is active in, HDA PMID:16823372
- alx1: is active in, HDA PMID:16823372
- eap1: is active in, HDA PMID:16823372
- grp2: is active in, HDA PMID:16823372
- ppc1: is active in, HDA PMID:16823372
- ers1: is active in, HDA PMID:16823372
- SPOM_SPAC9E9.06C (threonine synthase): is active in, HDA PMID:16823372
- sfp47: is active in, HDA PMID:16823372
- fil1: is active in, HDA PMID:16823372
- rpc40: is active in, HDA PMID:16823372
- rhp1602: is active in, HDA PMID:16823372
- cft1: is active in, HDA PMID:16823372
- SPOM_SPAC22A12.17C: is active in, HDA PMID:16823372
- vps17 (retromer complex subunit Vps17): is active in, HDA PMID:16823372
- rio2: is active in, HDA PMID:16823372; IBA
- SPOM_SPAC4A8.02C: is active in, HDA PMID:16823372
- etd1: is active in, HDA PMID:16823372
- tif211: is active in, HDA PMID:16823372 | located in, IEA
- mug8: is active in, HDA PMID:16823372
- itt1: is active in, HDA PMID:16823372
- ccr4: is active in, HDA PMID:16823372
- cwf10: is active in, HDA PMID:16823372; IBA
- msh2: is active in, HDA PMID:16823372
- alr1: is active in, HDA PMID:16823372; IBA
- irs1 (isoleucine--tRNA(Ile) ligase Irs1): is active in, HDA PMID:16823372
- miy1: is active in, HDA PMID:16823372
- yip12: is active in, HDA PMID:16823372
- usp101: is active in, HDA PMID:16823372
- pfs2: is active in, HDA PMID:16823372
- cwf3 (protein Cwf3): is active in, HDA PMID:16823372
- alp21: is active in, HDA PMID:16823372
- gdh1: is active in, HDA PMID:16823372; IBA
- utp502: is active in, HDA PMID:16823372
- rpl13: is active in, HDA PMID:16823372
- atg12: is active in, HDA PMID:16823372
- syj1 (inositol-1,4,5-trisphosphate 5-phosphatase 1): is active in, HDA PMID:16823372
- fyu1: is active in, HDA PMID:16823372
- ipp1: is active in, HDA PMID:16823372
- gga21: is active in, HDA PMID:16823372
- pmh1: is active in, HDA PMID:16823372
- ste4: is active in, HDA PMID:16823372
- pmo25: is active in, HDA PMID:16823372
- atg14: is active in, HDA PMID:16823372
- efc25: is active in, HDA PMID:16823372
- rpl2002: is active in, HDA PMID:16823372
- vps29: is active in, HDA PMID:16823372
- gid5 (protein Gid5): is active in, HDA PMID:16823372
- met10: is active in, HDA PMID:16823372; IBA
- muk1: is active in, HDA PMID:16823372; IBA
- cam2: is active in, HDA PMID:16823372
- hsf1: is active in, HDA PMID:16823372
- gcs1: is active in, HDA PMID:16823372
- cut20: is active in, HDA PMID:16823372
- rps2401: is active in, HDA PMID:16823372
- SPOM_SPAC5H10.10: is active in, HDA PMID:16823372
- aim29: is active in, HDA PMID:16823372
- ssl3: is active in, HDA PMID:16823372
- ptc3 (protein phosphatase PP2C catalytic subunit Ptc3): is active in, HDA PMID:16823372
- tef5: is active in, HDA PMID:16823372; IBA
- rad25: is active in, HDA PMID:16823372
- sds23: is active in, IDA (existence overlaps mitotic cell cycle phase) PMID:16819157; HDA PMID:16823372
- sec67: is active in, HDA PMID:16823372
- ceo5: is active in, HDA PMID:16823372
- SPOM_SPCC18.10: is active in, HDA PMID:16823372; IBA
- nup97: is active in, HDA PMID:16823372
- sal3: is active in, HDA PMID:16823372
- gst4: is active in, HDA PMID:16823372
- gud1: is active in, HDA PMID:16823372; IBA
- gcs2: is active in, HDA PMID:16823372
- spe1: is active in, HDA PMID:16823372
- rhn1: is active in, HDA PMID:16823372
- gal7: is active in, HDA PMID:16823372
- snu23: is active in, HDA PMID:16823372
- SPOM_SPAC1F12.04C: is active in, HDA PMID:16823372
- rqt3: is active in, HDA PMID:16823372
- prp19: is active in, HDA PMID:16823372
- rad1: is active in, HDA PMID:16823372
- ppk9: is active in, HDA PMID:16823372
- npl4: is active in, HDA PMID:16823372
- SPOM_SPAC23C11.07 (uncharacterized protein): is active in, HDA PMID:16823372
- rpa43: is active in, HDA PMID:16823372
- rbx1: is active in, HDA PMID:16823372
- erf1: is active in, HDA PMID:16823372; IBA
- pit1: is active in, HDA PMID:16823372
- tol1: is active in, HDA PMID:16823372
- pik3 (phosphatidylinositol 3-kinase Pik3): is active in, HDA PMID:16823372
- SPOM_SPBC83.12: is active in, HDA PMID:16823372
- mxr1: is active in, HDA PMID:16823372
- SPOM_SPBC1709.16C: is active in, HDA PMID:16823372
- tef102: is active in, HDA PMID:16823372
- SPOM_SPBC216.03: is active in, HDA PMID:16823372
- hri1: is active in, HDA PMID:16823372
- gef2: is active in, HDA PMID:16823372
- gup1: is active in, HDA PMID:16823372
- SPOM_SPAC25B8.11: is active in, HDA PMID:16823372
- sib3: is active in, HDA PMID:16823372
- SPOM_SPCC24B10.20: is active in, HDA PMID:16823372
- nrd1: is active in, HDA PMID:16823372
- dbl4: is active in, HDA PMID:16823372
- tpi1: is active in, HDA PMID:16823372
- SPOM_SPCC965.10: is active in, HDA PMID:16823372
- rbm17: is active in, HDA PMID:16823372
- atd3: is active in, HDA PMID:16823372
- cct7: is active in, HDA PMID:16823372
- thf1: is active in, HDA PMID:16823372; IBA
- SPOM_SPAC664.13: is active in, HDA PMID:16823372
- rga3 (Rho-type GTPase-activating protein Rga3): is active in, HDA PMID:16823372
- ser3: is active in, HDA PMID:16823372
- arc4: is active in, HDA PMID:16823372
- ado1 (adenosine kinase): is active in, HDA PMID:16823372; IBA
- ggg1: is active in, HDA PMID:16823372
- SPOM_SPAC9.11: is active in, HDA PMID:16823372
- fft2: is active in, HDA PMID:16823372
- sec13: is active in, HDA PMID:16823372
- hen1: is active in, HDA PMID:16823372
- taf6: is active in, HDA PMID:16823372
- rpl1802: is active in, HDA PMID:16823372
- nar1: is active in, HDA PMID:16823372
- fig4 (inositol polyphosphate phosphatase): is active in, HDA PMID:16823372
- msl1: is active in, HDA PMID:16823372
- ypt2: is active in, HDA PMID:16823372
- usp103: is active in, HDA PMID:16823372
- SPOM_SPAC3F10.16C: is active in, HDA PMID:16823372; IBA
- uap1: is active in, HDA PMID:16823372; IBA
- hem13: is active in, HDA PMID:16823372
- vrp1: is active in, HDA PMID:16823372
- mug58: is active in, HDA PMID:16823372
- yrs1: is active in, HDA PMID:16823372
- SPOM_SPBP35G2.04C: is active in, HDA PMID:16823372
- pan5: is active in, HDA PMID:16823372
- SPOM_SPBC8D2.16C: is active in, HDA PMID:16823372
- inv2 (beta-fructofuranosidase): is active in, HDA PMID:16823372
- puc1: is active in, HDA PMID:16823372
- SPOM_SPAC926.06C (leucine-rich repeat-containing protein): is active in, HDA PMID:16823372
- ate1: is active in, HDA PMID:16823372
- rpp21 (RNase MRP subunit): is active in, HDA PMID:16823372
- SPOM_SPAC22A12.14C: is active in, HDA PMID:16823372
- taf9: is active in, HDA PMID:16823372
- ubp2: is active in, HDA PMID:16823372
- ams1: is active in, HDA PMID:16823372
- ell1: is active in, HDA PMID:16823372
- ssd1: is active in, HDA PMID:16823372
- trm9: is active in, HDA PMID:16823372
- alp4: is active in, HDA PMID:16823372
- pyp1: is active in, HDA PMID:16823372
- myr1: is active in, HDA PMID:16823372; IBA
- SPOM_SPCC757.04: is active in, HDA PMID:16823372
- tip41: is active in, HDA PMID:16823372; IBA
- SPOM_SPCC1235.01: is active in, HDA PMID:16823372
- tif1102: is active in, HDA PMID:16823372
- rps1101: is active in, HDA PMID:16823372
- ubp12: is active in, HDA PMID:16823372
- csn3: is active in, HDA PMID:16823372
- SPOM_SPAP27G11.12: is active in, HDA PMID:16823372; IBA
- SPOM_SPCC126.01C: is active in, HDA PMID:16823372
- cnl2: is active in, HDA PMID:16823372
- hse1: is active in, HDA PMID:16823372
- SPOM_SPBC23G7.10C: is active in, HDA PMID:16823372
- SPOM_SPAC9G1.08C: is active in, HDA PMID:16823372; IBA
- SPOM_SPBC1778.09: is active in, HDA PMID:16823372
- cnb1: is active in, HDA PMID:16823372
- not2: is active in, HDA PMID:16823372
- nxt2: is active in, HDA PMID:16823372
- nad1: is active in, HDA PMID:16823372 | located in, IEA
- cpp1: is active in, HDA PMID:16823372
- dis2: is active in, HDA PMID:16823372
- SPOM_SPAC694.03: is active in, HDA PMID:16823372
- mug24: is active in, HDA PMID:16823372
- SPOM_SPAC22E12.18: is active in, HDA PMID:16823372
- sap62: is active in, HDA PMID:16823372
- tif224: is active in, HDA PMID:16823372 | located in, IEA
- rav2 (RAVE complex subunit Rav2): is active in, HDA PMID:16823372
- ini1: is active in, HDA PMID:16823372
- SPOM_SPCC569.03: is active in, HDA PMID:16823372
- csc4: is active in, HDA PMID:16823372
- mni1: is active in, HDA PMID:16823372
- hsp3104: is active in, HDA PMID:16823372
- ppk27: is active in, HDA PMID:16823372
- cdm1 (DNA polymerase delta subunit Cdm1): is active in, HDA PMID:16823372
- ssb1: is active in, HDA PMID:16823372
- smg1: is active in, HDA PMID:16823372
- hal4: is active in, HDA PMID:16823372
- rgp1: is active in, HDA PMID:16823372
- rpp0: is active in, HDA PMID:16823372
- srr1: is active in, HDA PMID:16823372
- sks2 (ribosome-associated molecular chaperone Sks2): is active in, HDA PMID:16823372; IDA PMID:20085751; IBA
- mms2: is active in, HDA PMID:16823372 | located in, IEA
- cum1 (protein cum1): is active in, HDA PMID:16823372
- ypt71: is active in, HDA PMID:16823372
- toa2: is active in, HDA PMID:16823372
- svf2: is active in, HDA PMID:16823372
- kap114: is active in, HDA PMID:16823372; IBA
- yar1: is active in, HDA PMID:16823372
- nst1: is active in, HDA PMID:16823372
- rec24 (meiotic recombination protein Rec24): is active in, HDA PMID:16823372
- SPOM_SPBC1198.03C: is active in, HDA PMID:16823372
- ste6: is active in, HDA PMID:16823372
- SPOM_SPAC12B10.01C: is active in, HDA PMID:16823372
- ckk2: is active in, HDA PMID:16823372
- SPOM_SPAC6B12.13: is active in, HDA PMID:16823372
- rtp1: is active in, HDA PMID:16823372
- ssb3: is active in, HDA PMID:16823372
- mep33: is active in, HDA PMID:16823372; IBA
- rps1202: is active in, HDA PMID:16823372
- sec31: is active in, HDA PMID:16823372
- vps16: is active in, HDA PMID:16823372
- scm3: is active in, HDA PMID:16823372
- nro1: is active in, HDA PMID:16823372
- prp38 (U4/U5/U6 small nuclear ribonucleoprotein complex subunit PRP38): is active in, HDA PMID:16823372
- trm401: is active in, HDA PMID:16823372
- yap18: is active in, HDA PMID:16823372
- pnn1: is active in, HDA PMID:16823372
- tps3: is active in, HDA PMID:16823372
- atg2402: is active in, HDA PMID:16823372
- rec27: is active in, HDA PMID:16823372
- ndk1: is active in, HDA PMID:16823372
- osr2: is active in, HDA PMID:16823372
- tif452: is active in, HDA PMID:16823372
- pof10: is active in, HDA PMID:16823372
- gpx1: is active in, HDA PMID:16823372; IDA PMID:18162174
- zpr1: is active in, HDA PMID:16823372
- urh1: is active in, HDA PMID:16823372; IBA
- naa40: is active in, HDA PMID:16823372
- dea2: is active in, HDA PMID:16823372
- rpl1702: is active in, HDA PMID:16823372
- nuc1: is active in, HDA PMID:16823372
- dml1 (GTPase dml1): is active in, HDA PMID:16823372

Genes annotated directly: is active in, IBA (78):
- aco1 (aconitate hydratase)
- aco2 (aconitase/ribosomal domain-containing protein)
- ade9 (trifunctional formate-tetrahydrofolate ligase/methenyltetrahydrofolate cyclohydrolase/methylenetetrahydrofolate dehydrogenase)
- alr2 (alanine racemase Alr2)
- aly1 (arrestin-related trafficking adapter)
- any1 (arrestin-related substrate adaptor Any1)
- any2 (arrestin-related substrate adaptor Any2)
- bag101 (BAG family molecular chaperone regulator Bag101)
- bag102 (BAG family molecular chaperone regulator Bag102)
- ccr1 (NADPH--hemoprotein reductase)
- cdc7 (serine/threonine protein kinase SIN pathway Cdc7)
- cpc2 (40S ribosomal protein RACK1)
- crp79 (poly(A)-binding protein Crp79)
- csc2 (FAR complex subunit Csc2)
- ctu2 (cytosolic thiouridylase subunit Ctu2)
- dss4 (guanyl-nucleotide exchange factor)
- fpb26 (fructose-2,6-bisphosphate 2-phosphatase)
- ftp105 (Ubp5 interacting protein Ftp10)
- gal10 (UDP-glucose 4-epimerase/aldose 1-epimerase Gal10)
- gcn2 (eIF2 alpha kinase Gcn2)
- gor2 (glyoxylate reductase)
- gpd2 (glycerol-3-phosphate dehydrogenase Gpd2)
- kap109 (karyopherin/importin beta family nuclear export signal receptor Kap109)
- kap113 (karyopherin/importin beta family nuclear import signal receptor Kap113)
- met11 (methylenetetrahydrofolate reductase Met11)
- met9 (methylenetetrahydrofolate reductase Met9)
- mmf1 (mitochondrial matrix protein, YjgF family protein Mmf1, reactive intermediate imine deaminase A homolog Mmf1)
- mmf2 (Pmf1-like isoleucine synthesis protein mmf2)
- mug170 (arrestin family membrane adaptor Mug170)
- nfs1 (cysteine desulfurase Nfs1)
- npt1 (nicotinate phosphoribosyltransferase)
- osh41 (oxysterol binding protein)
- osh42 (oxysterol binding protein)
- oss1 (oxysterol binding protein)
- pdc101 (pyruvate decarboxylase)
- pin1 (peptidyl-prolyl cis-trans isomerase Pin1)
- plb2 (phospholipase)
- plb3 (lysophospholipase Plb3)
- plb5 (phospholipase Plb5)
- pmm1 (phosphomannomutase Pmm1)
- ppa1 (serine/threonine protein phosphatase PP2A catalytic subunit Ppa1)
- ppa2 (serine/threonine protein phosphatase PP2A catalytic subunit Ppa2)
- pro2 (glutamate 5-kinase)
- pth2 (aminoacyl-tRNA hydrolase)
- ptn1 (phosphatidylinositol-3,4,5-trisphosphate3-phosphatase Ptn1)
- rho4 (Rho family GTPase Rho4)
- ric8 (synembryn ric8-like protein)
- rnp24 (RNA-binding protein Rnp24)
- rpn9 (19S proteasome regulatory subunit Rpn9)
- rxt2 (Clr6 and Rpd3L histone deacetylase complex subunit Rxt2)
- set13 (ribosome L32 lysine methyltransferase Set13)
- skb1 (protein arginine N-methyltransferase Skb1)
- SPOM_SPAC1039.02 (phosphoprotein phosphatase)
- SPOM_SPAC1783.01 (methionine synthase reductase)
- SPOM_SPAC17G6.03 (phosphoprotein phosphatase)
- SPOM_SPAC23C4.09C (chaperonin-containing T-complex associated protein)
- SPOM_SPAC3C7.13C (glucose-6-phosphate 1-dehydrogenase)
- SPOM_SPAPB17E12.14C (6-phosphofructo-2-kinase)
- SPOM_SPBC1348.10C (phospholipase)
- SPOM_SPBC1E8.02 (ubiquitin family protein)
- SPOM_SPBC3F6.01C (serine/threonine protein phosphatase)
- SPOM_SPBC557.05 (arrestin, meiosis specific)
- SPOM_SPBC800.11 (inosine-uridine-preferring nucleoside hydrolase)
- SPOM_SPBPB2B2.06C (phosphoprotein phosphatase)
- tah18 (NADPH-dependent diflavin oxidoreductase Tah18)
- tif301 (translation initiation factor eIF3 core subunit a)
- tma20 (RNA-binding protein Tma20)
- tpp2 (tripeptidyl-peptidase II Tpp2)
- trx2 (thioredoxin Trx2)
- ubp11 (ubiquitin hydrolase Ubp11)
- ubp14 (ubiquitin hydrolase Ubp14)
- ubp16 (ubiquitin hydrolase Ubp16)
- ubp8 (SAGA complex ubiquitin Ubp8)
- ubx3 (UBX domain-containing protein Ubx3)
- uge1 (UDP-glucose 4-epimerase Uge1)
- urh2 (uridine ribohydrolase)
- vps28 (ESCRT-I subunit protein VPS28)
- vps901 (guanine nucleotide exchange factor Vps901)

Genes annotated directly: is active in, ISO (8):
- aut12 (autophagy associated protein Aut12)
- atg1801 (WD repeat-containing protein Atg1801)
- tma22 (mitochondrial translation initiation factor)
- shm1 (serine hydroxymethyltransferase)
- atg1802 (phosphatidylinositol-3,5-bisphosphate binding protein Atg1802)
- leu2 (3-isopropylmalate dehydratase Leu2)
- cts1 (CTP synthase Cts1)
- hem3 (hydroxymethylbilane synthase)

Genes annotated directly: is active in, IC (20):
adh1, bpl1, cap1, eca39, gld1, hom6, hpt1, hsp3103, lys3, met1, pan2, qtr2, rcd1, rki1, ser2, SPOM_SPAC57A7.07C, sry1, thr1, tpp1, tti1

Genes annotated directly: located in, IEA (34):
- vps52 (GARP complex subunit Vps52)
- gga22 (adaptin)
- vti1 (SNARE protein Vti1)
- SPOM_SPAC1F5.03C (FAD-dependent oxidoreductase)
- smd2 (Sm snRNP core protein Smd2)
- SPOM_SPAC26H5.07C (seven transmembrane receptor protein)
- SPOM_SPBPB2B2.15 (Vel1p domain-containing protein)
- apl2 (AP-1 adaptor complex beta subunit Apl2)
- vps53 (GARP complex subunit Vps53)
- SPOM_SPBC1348.15 (uncharacterized protein)
- vps55 (protein Vps55)
- smd3 (Sm snRNP core protein Smd3)
- atg24 (autophagy associated protein Atg24)
- vps68 (sorting protein Vps68)
- new13 (protein new13)
- dop1 (family protein DOPEY)
- atg38 (protein Atg38)
- sft2 (transport protein Sft2)
- vps10 (vacuolar protein sorting receptor vps10)
- SPOM_SPBC18A7.02C (seven transmembrane receptor-like protein)
- SPOM_SPAC977.05C (Vel1p domain-containing protein)
- trs120 (TRAPP complex subunit Trs120)
- chc1 (clathrin heavy chain Chc1)
- jmj1 (histone demethylase Jmj1)
- trs20 (TRAPP complex subunit Trs20)
- vps54 (GARP complex subunit Vps54)
- apl4 (AP-1 complex subunit gamma)
- mvp1 (sorting nexin Mvp1)
- atg20 (sorting nexin Atg20)
- SPOM_SPBC1348.06C (Vel1p domain-containing protein)
- SPOM_SPAP11E10.01 (ornithine cyclodeaminase family protein)
- ent3 (ENTH/VHS domain-containing protein Ent3)
- cox19 (Cu chaperone)
- SPOM_SPAC750.01 (aldo/keto reductase family protein)

Complexes and other annotated entities (1):
- Retromer complex: located in, IEA

Further genes annotated to more specific terms (38):
arh1, cct5, dhp1, eno102, etp1, fxn1, grc3, isu1, las1, rpl15, rpl1502, rpl2301, rpl2302, rpl2401, rpl2502, rpl2802, rpl35A01, rpl39, rpl402, rpl501, rpl701, rpl702, rpl8, rpl802, rps1102,
rps1201, rps1402, rps1501, rps1502, rps1601, rps2202, rps23, rps2302, SPOM_SPAC4H3.09, tsc1, ubi1, ubi4, ubi5
